positive regulation of stress fiber assembly
Xenopus laevis, Gene Ontology annotations

Any process that activates or increases the frequency, rate or extent of the assembly of a stress fiber, a bundle of microfilaments and other proteins found in fibroblasts.

Identifier: GO:0051496
Synonyms: up-regulation of stress fiber formation
Parent terms: is a positive regulation of actin filament bundle assembly; is a regulation of stress fiber assembly
Regulates: positively regulates stress fiber assembly
Aspect: biological process
Evidence codes: IEA electronic annotation; ISS sequence or structural similarity

Genes annotated directly (6):
- arhgef10.L (Rho guanine nucleotide exchange factor 10 L homeolog): acts upstream of or within, IEA
- arhgef10.S (Rho guanine nucleotide exchange factor 10 S homeolog): acts upstream of or within, IEA
- arhgef10l.L (Rho guanine nucleotide exchange factor 10 like L homeolog): acts upstream of or within, IEA
- limch1.L (LIM and calponin homology domains 1 L homeolog): acts upstream of or within, ISS
- lpar1.L (lysophosphatidic acid receptor 1 L homeolog): acts upstream of or within, ISS
- lpar1.S (lysophosphatidic acid receptor 1 S homeolog): acts upstream of or within, ISS
